Organism: Saccharomyces cerevisiae S288C
Source: Alliance of Genome Resources disease annotations
Evidence codes: IEA electronic annotation

Associated genes (2):
- GLR1 (glutathione-disulfide reductase GLR1): marker via orthology, IEA based on GSR (Hsa)
- GTT2 (glutathione transferase GTT2): implicated via orthology, IEA based on GSTT1 (Hsa)

Further genes annotated to more specific terms (50):
- ADK2 (adenylate kinase ADK2)
- ADP1 (putative ATP-dependent permease ADP1)
- BAS1 (Bas1p)
- BDF1 (chromatin-binding protein BDF1)
- BDF2 (Bdf2p)
- CBF5 (pseudouridine synthase CBF5)
- CDC21 (thymidylate synthase)
- CUP9 (Cup9p)
- CYC8 (transcription regulator CYC8)
- DFR1 (dihydrofolate reductase)
- DOT1 (histone methyltransferase DOT1)
- EMI2 (putative glucokinase)
- EMP70 (Emp70p)
- EST2 (telomerase reverse transcriptase)
- GCY1 (glycerol 2-dehydrogenase (NADP(+)) GCY1)
- GLK1 (glucokinase)
- GLT1 (glutamate synthase (NADH))
- GRE3 (trifunctional aldehyde reductase/xylose reductase/glucose 1-dehydrogenase (NADP(+)))
- HAM1 (nucleoside triphosphate pyrophosphohydrolase HAM1)
- HDA1 (histone deacetylase HDA1)
- HHO1 (histone H1)
- HXK1 (hexokinase 1)
- HXK2 (hexokinase 2)
- JHD1
- MET12 (methylenetetrahydrofolate reductase (NAD(P)H) MET12)
- MET13 (methylenetetrahydrofolate reductase (NAD(P)H) MET13)
- MHT1 (S-adenosylmethionine-homocysteine S-methyltransferase MHT1)
- NGK1 (hexokinase)
- NUP100 (FG-nucleoporin NUP100)
- NUP116 (FG-nucleoporin NUP116)
- NUP145 (nucleocytoplasmic transporter NUP145)
- PGI1 (glucose-6-phosphate isomerase)
- PTP1 (tyrosine protein phosphatase PTP1)
- RAD10 (DNA repair protein RAD10)
- RAD3 (TFIIH/NER complex ATP-dependent 5'-3' DNA helicase subunit RAD3)
- RPD3 (histone deacetylase RPD3)
- RPL10 (60S ribosomal protein uL16 RPL10)
- RPL11A (60S ribosomal protein uL5 RPL11A)
- RPL11B (60S ribosomal protein uL5 RPL11B)
- RPL5 (60S ribosomal protein uL18 RPL5)
- RPS15 (40S ribosomal protein uS19 RPS15)
- SME1 (mRNA splicing protein SME1)
- STE4 (G protein subunit beta)
- STE6 (ATP-binding cassette a-factor transporter STE6)
- TEP1 (putative phosphatidylinositol-3,4,5-trisphosphate 3-phosphatase)
- TMN2 (Tmn2p)
- TSR1 (small subunit rRNA maturation protein TSR1)
- YCF1 (ATP-binding cassette glutathione S-conjugate transporter YCF1)
- YJR096W (aldo-keto reductase superfamily protein)
- YPR1 (trifunctional aldehyde reductase/carbonyl reductase (NADPH)/glucose 1-dehydrogenase (NADP(+)) YPR1)

Disease: lymphoid leukemia
A leukemia that has material basis in a B-cell or T-cell lineage involving primarily the bone marrow and the peripheral blood.
Identifier: DOID:1037
Synonyms: lymphoblastic leukaemia; lymphocytic leukaemia; lymphocytic leukemia; lymphocytic leukemias; lymphoid leukemias
Parent terms: is a lymphoma; is a leukemia
Child terms with annotated genes: chronic lymphocytic leukemia (4); acute leukemia (48)
